# protein O-linked glycosylation via glucose

Organism: Drosophila melanogaster
Source: Gene Ontology annotations
Aspect: biological process
Evidence codes: IDA direct assay; IEA electronic annotation; ISS sequence or structural similarity

A glycoprotein biosynthetic process starting with the covalent linkage of a glucose via a beta-glycosidic bond to the oxygen atom of a serine, threonine or tyrosine side chain in a protein, which can be further elongated with the sequential addition of sugar units resulting in the formation of a protein O-linked glycan.

Genes annotated directly (4):
- Xxylt (Xyloside xylosyltransferase): involved in, IDA PMID:30169771
- rumi (rumi): involved in, IDA PMID:21949356; IDA PMID:22117070; IDA PMID:27428513
- shams (shams): involved in, IDA PMID:30169771; IEA
- CG31139 (uncharacterized protein): involved in, ISS

Identifier: GO:0180059
Parent terms: is a protein O-linked glycosylation
